Set: 20179162-Table3a
Species: Homo sapiens
Database: Harmonizome dataset GeneSigDB Published Gene Signatures
Study: PMID:20179162
Link: http://genesigdb.org/genesigdb/signaturedetail.jsp?signatureId=20179162-Table3a
Set type: PubMedID
Association: gene-PubMedID associations by PubMedID of publication reporting gene signature
Measurement: association by data aggregation

Genes (8):
ALAS2, CCNG1, HBB, HTATIP2, MIR22HG, RTL8C, ST3GAL2, SYNGR3
